Organism: Xenopus laevis
Source: Xenbase phenotype annotations

Genes whose perturbation gives this phenotype (2):
- rmnd5a.L (required for meiotic nuclear division 5 homolog A L homeolog): morpholino injection PMID:35543155
- rmnd5a.S (required for meiotic nuclear division 5 homolog A S homeolog): morpholino injection PMID:35543155

Phenotype: abnormal left side
Abnormality of left side.
Identifier: XPO:0107268
Synonyms: abnormality of left side
